Compound: forskolin
Species: Homo sapiens
Database: DSigDB
Evidence: ChEMBL activity

Targets (3):
- HDAC7 (histone deacetylase 7)
- RXFP1 (relaxin family peptide receptor 1): Potency 38.8 nM
- RXFP2 (relaxin family peptide receptor 2): Potency 48.8 nM
